microRNA set: GO0043014 alpha tubulin binding
Species: Mus musculus
Database: miEAA, miRWalk GO mature

microRNAs (14):
- mmu-miR-7b-5p
- mmu-miR-15a-5p
- mmu-miR-17-5p
- mmu-miR-34b-5p
- mmu-miR-223-3p
- mmu-miR-758-3p
- mmu-miR-30e-5p
- mmu-miR-324-3p
- mmu-miR-9-5p
- mmu-miR-124-3p
- mmu-miR-26a-5p
- mmu-miR-362-5p
- mmu-miR-19b-3p
- mmu-miR-181a-5p
